Relations of Homo sapiens RRAGD in MSigDB transcription factor motif sets, through Pathway Commons

RRAGD has its expression controlled by ESRRA; LEF1; NR3C1; PAX4; PITX2; REPIN1; TCF3.